regulation of homotypic cell-cell adhesion
Drosophila melanogaster, Gene Ontology annotations

Any process that modulates the frequency, rate, or extent of homotypic cell-cell adhesion.

Identifier: GO:0034110
Parent terms: is a regulation of cell-cell adhesion
Regulates: regulates homotypic cell-cell adhesion
Child terms with annotated genes: negative regulation of homotypic cell-cell adhesion (2); positive regulation of homotypic cell-cell adhesion (1)
Aspect: biological process
Evidence codes: IDA direct assay; IEA electronic annotation; IMP mutant phenotype

Genes annotated directly (2):
- Ten-a (Tenascin accessory): involved in, IDA PMID:22425994; IEA
- Ten-m (Tenascin major): involved in, IDA PMID:22425994; IMP PMID:22426000; IEA

Further genes annotated to more specific terms (3):
- CG5554 (uncharacterized protein)
- Gbp1 (Growth-blocking peptide 1)
- hh (hedgehog)
